# fkh-7 (Fork-head domain-containing protein)

Organism: Caenorhabditis elegans
Source: ChIP-Atlas target genes
Method: ChIP-seq peaks within 1 kb of the transcription start site, averaged over public experiments; at most 1,000 genes are listed

Genes ranked by mean peak score (276):
aex-5, Y80D4G.2, C26H9A.3, Y62E10A.3, K08D8.6, K08D8.1, Y57G11C.8, clec-9, fkh-7, trf-2, fbxa-75, sre-47, Y51B9A.5, ZK1053.2, clc-23, Y1A5A.1, C36E8.6, Y8A9A.2, elk-2, C53C11.4, asp-19, Y23H5B.3, epg-9, Y41E3.13, rpl-3,
Y47H10A.4, age-1, F11C3.1, unc-122, rgs-8.2, puf-9, atat-2, pck-2, fbxa-221, K08F11.1, mog-4, srh-246, clec-223, mif-4, ipla-6, rpl-18A, cyc-2.1, Y17G9B.5, Y106G6E.8, tasp-1, rnf-113, K01G5.10, ftt-2, rpa-2, cdc-48.1,
rpl-35, ZK1248.17, H41C03.3, tos-1, F07H5.13, Y53G8AM.8, cpt-3, sec-61.G, F32D8.7, F32D8.13, cbp-1, egg-5, rpl-12, lin-54, tag-340, nhl-2, F02E9.5, rpl-15, K11H12.8, K11H12.1, cct-8, Y55F3AR.2, Y24D9A.6, ztf-7, Y18D10A.4,
nhr-141, W09C5.12, irld-1, Y105C5A.1, lgg-2, Y53F4B.26, W06H8.6, Y71A12B.12, ska-3, rps-12, epn-1, Y43F8B.2, iff-2, F54C9.14, rps-19, hsr-9, gar-2, F47D12.9, Y39B6A.5, his-37, C50F4.6, hsp-60, Y22D7AL.10, eelo-2, zfp-3,
F55H12.7, C34C12.8, set-16, drr-2, rps-3A, ifet-1, cnk-1, oac-12, cebp-1, F17C11.4, ppm-2, malt-1, ceh-38, ccch-1, C06A1.6, F16G10.6, Y105C5A.10, dpy-23, lin-9, wip-1, larp-1, set-21, rpl-7A, mtm-3, tatn-1,
T28B8.1, rpl-11.2, gei-4, F53C3.6, wrt-5, pcn-1, eel-1, hsp-3, C15H9.5, ugtp-1, sma-2, srh-2, pqn-51, Y105C5A.1272, Y105C5A.1268, K11D12.14, rpb-11, W01G7.4, T22C1.11, serp-1.1, cox-5A, nra-2, lin-53, D2023.1, unc-85,
F52G2.3, bet-2, Y39B6A.43, F39E9.14, ZK1290.5, ntl-11, pot-3, Y53F4B.7, W07G1.1, egl-30, C53H9.4, vps-39, nhr-14, gmps-1, cap-2, tre-1, dad-1, ttc-7, ddp-1, eef-1G, ctf-4, T24D8.6, sptf-3, eef-2, clsp-1,
mcrs-1, atp-1, eif-3.C, kin-1, vig-1, pabp-2, marc-3, gpap-1, scpr-1, T27A8.7, vps-72, C17E4.11, mig-5, cct-1, ndk-1, cert-1, ints-8, F45E1.4, pdhk-2, rps-15, F36A2.9, mai-2, B0546.4, vha-12, rps-20,
mask-1, ekl-4, aakg-5, slrp-1, usp-5, nse-1, tomm-20, fbxb-58, eef-1A.2, C06B3.7, C06B3.6, wwp-1, icd-2, fil-2, Y39E4B.6, adh-1, C35B8.3, klp-13, Y52D5A.2, mdl-1, crh-1, zip-1, tub-2, Y71G12A.5, intk-1,
T13C5.6, C14F11.7, F08G2.5, sqd-1, T07E3.4, lin-59, F31F7.1, ZC204.13, Y54G11A.2, let-70, klc-1, ins-39, atg-7, F44E5.4, prp-19, emb-1, eef-1B.1, alh-1, aco-2, K10D2.5, tba-2, C47B2.2, H05C05.2, ubc-6, aka-1,
klp-6, cav-2, micu-3, cts-1, eif-3.B, zyg-11, kin-14, hmg-1.2, mrpl-55, F48A11.4, C09E7.7, rps-28, rab-14, nipi-3, Y41D4B.4, K10C3.4, lig-4, akap-17A, clk-2, C07H6.2, Y59A8B.24, K11D2.4, rol-1, nlr-1, dve-1,
hlh-30
